Organism: Xenopus laevis
Source: Gene Ontology annotations
Aspect: molecular function
Evidence codes: IEA electronic annotation

Genes annotated directly: enables, IEA (5):
hmbox1.L hmbox1.S terf1.L terf2.L terf2.S

GO term: double-stranded telomeric DNA binding
Binding to double-stranded telomere-associated DNA.
Identifier: GO:0003691
Parent terms: is a double-stranded DNA binding; is a telomeric repeat DNA binding
